GO term: microtubule
Species: Xenopus laevis
Database: Gene Ontology annotations
Description: Any of the long, generally straight, hollow tubes of internal diameter 12-15 nm and external diameter 24 nm found in a wide variety of eukaryotic cells; each consists (usually) of 13 protofilaments of polymeric tubulin, staggered in such a manner that the tubulin monomers are arranged in a helical pattern on the microtubular surface, and with the alpha/beta axes of the tubulin subunits parallel to the long axis of the tubule; exist in equilibrium with pool of tubulin monomers and can be rapidly assembled or disassembled in response to physiological stimuli; concerned with force generation, e.g. in the spindle.
Identifier: GO:0005874
Synonyms: microtubuli; microtubulus
Parent terms: is a polymeric cytoskeletal fiber; part of microtubule cytoskeleton
Child terms with annotated genes: spindle microtubule (16); cytoplasmic microtubule (12); microtubule end (3)
Aspect: cellular component
Evidence codes: IEA electronic annotation; ISS sequence or structural similarity

Genes annotated directly (1):
- kcnab2.L (potassium channel, voltage gated subfamily A regulatory beta subunit 2 L homeolog): colocalizes with, ISS

Genes annotated directly: located in, IEA (66):
- spast.L (spastin L homeolog)
- tubg1.L (tubulin gamma 1 L homeolog)
- tubd1.L (tubulin delta 1 L homeolog)
- map1a.S (microtubule associated protein 1A S homeolog)
- atat1.S (alpha tubulin acetyltransferase 1 S homeolog)
- nusap1.L (nucleolar and spindle associated protein 1 L homeolog)
- cspp1.L (centrosome and spindle pole associated protein 1 L homeolog)
- tube1.L (tubulin epsilon 1 L homeolog)
- tuba5.S (tubulin alpha 5 S homeolog)
- tuba1l.S (tubulin alpha 1 like S homeolog)
- klc4.S (kinesin light chain 4 S homeolog)
- tubb2b.S (tubulin beta 2B class IIb S homeolog)
- kif9.S (kinesin family member 9 S homeolog)
- dynlrb1.L (dynein light chain roadblock-type 1 L homeolog)
- tuba4a.S (tubulin alpha 4a S homeolog)
- map1b.S (microtubule associated protein 1B S homeolog)
- tuba1b.S (tubulin alpha 1b S homeolog)
- tuba1al.L (tubulin alpha 1a like L homeolog)
- dynlrb1.S (dynein light chain roadblock-type 1 S homeolog)
- dynlrb2.S (dynein light chain roadblock-type 2 S homeolog)
- tubb6.L (tubulin beta 6 class V L homeolog)
- tubb3.S (tubulin beta 3 class III S homeolog)
- tubb4a.S (tubulin beta 4A class IVa S homeolog)
- tubal3.S (tubulin alpha like 3 gene 1 S homeolog)
- nusap1.S (nucleolar and spindle associated protein 1 S homeolog)
- tuba1cl.3.L (tubulin alpha 1c like, gene 3 L homeolog)
- tubb6.S (tubulin beta 6 class V S homeolog)
- tubb4b.S (tubulin beta 4B class IVb S homeolog)
- tubg1.S (tubulin gamma 1 S homeolog)
- tuba8.L (tubulin alpha 8 L homeolog)
- tuba1a.S (tubulin alpha 1a S homeolog)
- tubb.S (tubulin beta class I S homeolog)
- map6.L (microtubule associated protein 6 L homeolog)
- camsap3.L (calmodulin regulated spectrin associated protein family member 3 L homeolog)
- mid1.L (midline 1 L homeolog)
- tuba1b.L (tubulin alpha 1b L homeolog)
- tubb4b.L (tubulin beta 4B class IVb L homeolog)
- dph2.L (diphthamide biosynthesis 2 L homeolog)
- katnal1.S (katanin p60 subunit A-like 1 S homeolog)
- tubal3.2.L (tubulin alpha like 3, gene 2 L homeolog)
- tuba1a.L (tubulin alpha 1a L homeolog)
- klc1.S (kinesin light chain 1 S homeolog)
- tpx2.S (TPX2, microtubule-associated S homeolog)
- tubz1.L (zeta tubulin L homeolog)
- camsap2.S (calmodulin regulated spectrin associated protein family member 2 S homeolog)
- map6.S (microtubule associated protein 6 S homeolog)
- tubb3.L (tubulin beta 3 class III L homeolog)
- camsap2.L (calmodulin regulated spectrin associated protein family member 2 L homeolog)
- tubb4a.L (tubulin beta 4A class IVa L homeolog)
- tuba1c.S (tubulin alpha 1c S homeolog)
- atat1.L (alpha tubulin acetyltransferase 1 L homeolog)
- katnal1.L (katanin p60 subunit A-like 1 L homeolog)
- klc1.L (kinesin light chain 1 L homeolog)
- map1b.L (microtubule associated protein 1B L homeolog)
- tuba1cl.2.S (tubulin alpha 1c like, gene 2 S homeolog)
- tubal3.L (tubulin alpha like 3 gene 1 L homeolog)
- tuba8.S (tubulin alpha 8 S homeolog)
- tpx2.L (TPX2, microtubule-associated L homeolog)
- XB22063824.L (tubulin like L homeolog)
- tuba1cl.2.L (tubulin alpha 1c like, gene 2 L homeolog)
- spast.S (spastin S homeolog)
- tubb2b.L (tubulin beta 2B class IIb L homeolog)
- tubb.L (tubulin beta class I L homeolog)
- tuba4a.L (tubulin alpha 4a L homeolog)
- klc4.L (kinesin light chain 4 L homeolog)
- tuba5.L (tubulin alpha 5 L homeolog)

Genes annotated directly: located in, ISS (6):
camsap1.S, dctn1.L, eml4.S, fgf13.L, katnal2.L, spef1.S

Further genes annotated to more specific terms (26):
arl3.S, aurka.L, aurka.S, cep57l1.L, cfap126.L, cfap20.S, cimip2b.S, cimip2c.S, clmp.L, cul3.L, cul3.S, haus3l.L, haus8.L, ift70a.S, kif11.L, kif11.S, kif2a.L, kif2c.S, klhl21.L, nme7.L, pierce1.S, ska2.L, ska2.S, ska3.L, tekt4.S,
tmem214.L
